Guide to Pharmacology Chemical Ligands of Receptors
Organism: Homo sapiens
Source: Harmonizome
Chemical ligand-receptor interactions curated by experts

## (+)-chlorpheniramine
Genes: HRH1

## terbutaline
A member of the class of phenylethanolamines that is catechol substuted at position 5 by a 2-(tert-butylamino)-1-hydroxyethyl group. (Chemical Entities of Biological Interest Ontology, CHEBI_9449)
Genes: ADRB2

## memantine
Genes: GRIN2A, GRIN2B, GRIN2C, GRIN2D

## gemtuzumab ozogamicin
Genes: CD33

## ABT-299
Genes: PTAFR

## vincristine
A vinca alkaloid that has formula C46H56N4O10. (Chemical Entities of Biological Interest Ontology, CHEBI_28445)
Genes: TUBB

## SKF-76783
Genes: DRD1, DRD5

## indole-3-propionic acid
Genes: SLC36A1

## treprostinil
Genes: PTGER3, PTGER4, PTGIR

## phenytoin
A imidazolidine-2,4-dione that consists of hydantoin bearing two phenyl substituents at position 5. (Chemical Entities of Biological Interest Ontology, CHEBI_8107)
Genes: SCN2A

## (+)-S20
Genes: NR1I2

## fluvoxamine
A 5-methoxyvalerophenone O-(2-aminoethyl)oxime that has formula C15H21F3N2O2. (Chemical Entities of Biological Interest Ontology, CHEBI_5138)
Genes: SLC6A4

## suramin
Genes: P2RY1, P2RY11, P2RY13, P2RY2, RYR1, RYR2

## drotrecogin alfa
Genes: F5, F8

## (+)-SKF-82526
Genes: DRD1, DRD5

## (-)-propranolol
A propanolamine that is propan-2-ol substituted by a propan-2-ylamino group at position 1 and a naphthalen-1-yloxy group at position 3. (Chemical Entities of Biological Interest Ontology, CHEBI_8499)
Genes: ADRB1, HTR1A, HTR5A

## TTNPB
Genes: RARA, RARB, RARG

## salicylic acid
A monohydroxybenzoic acid that is benzoic acid with a hydroxy group at the ortho position. It is obtained from the bark of the white willow and wintergreen leaves. (Chemical Entities of Biological Interest Ontology, CHEBI_16914)
Genes: ASIC3

## capecitabine
Genes: TYMS

## PF-04418948
Genes: PTGER2

## PSB-10
Genes: ADORA1, ADORA2A, ADORA2B, ADORA3

## AZD1480
Genes: JAK1, JAK2, JAK3

## risedronate
Genes: FDPS

## lubiprostone
Genes: CLCN2

## glucagon-(1-6)
Genes: GCGR

## tolrestat
Genes: AKR1B1

## doxorubicin
An anthracycline antibiotic that has formula C27H29NO11. (Chemical Entities of Biological Interest Ontology, CHEBI_28748)
Genes: TOP2A

## AC-7954
Genes: UTS2R

## genistein
7-Hydroxyisoflavone with additional hydroxy groups at positions 5 and 4'. It is a phytoestrogenic isoflavone with antioxidant properties. (Chemical Entities of Biological Interest Ontology, CHEBI_28088)
Genes: CFTR, ESR2, ESRRA, ESRRB, ESRRG, TRPC5

## 4-(3-piperdin-1-yl-propoxy)benzonitrile
Genes: HRH3

